Organism: Sus scrofa
Source: Gene Ontology annotations
Aspect: molecular function
Evidence codes: IEA electronic annotation

Genes annotated directly (1):
- MINDY2 (MINDY lysine 48 deubiquitinase 2): enables, IEA

GO term: K11-linked polyubiquitin modification-dependent protein binding
Binding to a protein upon poly-ubiquitination formed by linkages between lysine residues at position 11 in the target protein.
Identifier: GO:0071795
Parent terms: is a polyubiquitin modification-dependent protein binding
